GO term: senescence-associated vacuole
Species: Arabidopsis thaliana
Database: Gene Ontology annotations
Description: A lytic vacuole that is maintained at acidic pH and has different tonoplast composition compared to the central vacuole. Found during leaf senescence and develops in the peripheral cytoplasm of cells that contain chloroplast.
Identifier: GO:0010282
Synonyms: senescence associated vacuole
Parent terms: is a lytic vacuole; is a plant-type vacuole
Aspect: cellular component
Evidence codes: IDA direct assay

Genes annotated directly (1):
- SAG12 (senescence-associated gene 12): located in, IDA PMID:15743448
